Organism: Homo sapiens
Source: HGNC gene groups

Members (1):
- CYP24A1

Gene group: Cytochrome P450 family 24 (CYP24)
Identifier: HGNC group 1012
Parent terms: subgroup of Cytochrome P450s (CYP)
